# cellular response to magnesium ion

Organism: Canis lupus familiaris
Source: Gene Ontology annotations
Aspect: biological process
Evidence codes: IEA electronic annotation

Any process that results in a change in state or activity of a cell (in terms of movement, secretion, enzyme production, gene expression, etc.) as a result of a magnesium ion stimulus.

Genes annotated directly (2):
- KCNA1 (potassium voltage-gated channel subfamily A member 1): involved in, IEA
- SLC41A1 (solute carrier family 41 member 1): involved in, IEA

Identifier: GO:0071286
Parent terms: is a response to magnesium ion; is a cellular response to metal ion
